GO term: positive regulation of gene expression via chromosomal CpG island demethylation
Species: Mus musculus
Database: Gene Ontology annotations
Description: An epigenetic gene regulation mechanism that positively regulates gene expression by demethylation of cytosine residues in chromosomal CpG islands. CpG islands are genomic regions that contain a high frequency of the CG dinucleotide and are often associated with the transcription start site of genes.
Identifier: GO:0044029
Synonyms: DNA hypomethylation of CpG island; hypomethylation of CpG island; positive regulation of gene expression via chromosomal CpG dinucleotide demethylation
Parent terms: is a transcription initiation-coupled chromatin remodeling
Aspect: biological process
Evidence codes: IDA direct assay; IEA electronic annotation; IGI genetic interaction; IMP mutant phenotype; ISO sequence orthology; ISS sequence or structural similarity

Genes annotated directly (10):
- Aicda (activation-induced cytidine deaminase): involved in, ISS; IEA; ISO
- Apex1 (apurinic/apyrimidinic endonuclease 1): involved in, ISS; IEA; ISO
- Apobec1 (apolipoprotein B mRNA editing enzyme, catalytic polypeptide 1): involved in, IDA PMID:21496894
- Apobec2 (apolipoprotein B mRNA editing enzyme, catalytic polypeptide 2): involved in, ISS; IEA; ISO
- Egr1 (early growth response 1): involved in, IGI with Tet1 (has input Npas4; has input Galnt9) PMID:31467272
- Ogg1 (8-oxoguanine DNA-glycosylase 1): involved in, IEA; ISO
- Tet1 (tet methylcytosine dioxygenase 1): acts upstream of or within, IDA PMID:20639862; IMP PMID:21295276; IMP (occurs in female pronucleus) PMID:24291790 | involved in, IMP PMID:19372391; IMP PMID:21496894; IGI with Egr1 (has input Npas4; has input Galnt9) PMID:31467272; ISO
- Tet2 (tet methylcytosine dioxygenase 2): acts upstream of or within, IDA PMID:20639862 | involved in, IEA; ISO
- Tet3 (tet methylcytosine dioxygenase 3): acts upstream of or within, IDA PMID:20639862; IDA PMID:23690950
- Zmpste24 (zinc metallopeptidase, STE24): acts upstream of or within, IMP PMID:20961378
